microRNA set: DNA-binding transcription factor activity RNA polymerase II-specific
Species: Homo sapiens
Database: miEAA, miRPathDB GO Molecular function mature

microRNAs (188):
hsa-miR-4302, hsa-miR-181b-5p, hsa-miR-519a-3p, hsa-miR-548aj-3p, hsa-miR-95-5p, hsa-miR-135a-5p, hsa-miR-29b-3p, hsa-let-7f-1-3p, hsa-miR-146a-3p, hsa-miR-6872-5p, hsa-miR-5700, hsa-miR-98-3p, hsa-miR-1181, hsa-miR-211-5p, hsa-miR-4467, hsa-miR-513a-5p, hsa-miR-130b-3p, hsa-miR-34c-5p, hsa-miR-106b-5p, hsa-miR-4795-3p, hsa-miR-6731-5p, hsa-miR-449a, hsa-miR-410-3p, hsa-miR-22-3p, hsa-miR-135b-5p,
hsa-miR-200a-3p, hsa-miR-3657, hsa-miR-183-3p, hsa-miR-190a-3p, hsa-miR-200b-3p, hsa-miR-5571-5p, hsa-miR-1277-5p, hsa-miR-106a-5p, hsa-miR-376a-3p, hsa-miR-33a-5p, hsa-miR-23a-3p, hsa-miR-9-5p, hsa-miR-3692-3p, hsa-miR-548j-3p, hsa-miR-6754-3p, hsa-miR-200b-5p, hsa-miR-5701, hsa-miR-4262, hsa-miR-199a-5p, hsa-miR-27a-3p, hsa-let-7f-2-3p, hsa-let-7a-3p, hsa-miR-6889-5p, hsa-miR-6514-5p, hsa-miR-376b-3p,
hsa-miR-144-3p, hsa-miR-181a-5p, hsa-miR-193b-5p, hsa-miR-126-5p, hsa-miR-548t-5p, hsa-miR-548az-5p, hsa-miR-329-5p, hsa-miR-204-5p, hsa-miR-541-3p, hsa-miR-1185-1-3p, hsa-miR-656-3p, hsa-miR-6781-5p, hsa-miR-6820-5p, hsa-miR-4776-3p, hsa-miR-9-3p, hsa-miR-548c-3p, hsa-miR-3925-3p, hsa-miR-30c-5p, hsa-miR-4768-5p, hsa-miR-624-3p, hsa-miR-367-3p, hsa-miR-4666a-3p, hsa-miR-218-2-3p, hsa-miR-548aq-3p, hsa-miR-3175,
hsa-miR-548ah-3p, hsa-miR-181c-5p, hsa-miR-93-5p, hsa-miR-519c-3p, hsa-miR-6873-3p, hsa-miR-6867-3p, hsa-miR-5681b, hsa-miR-7844-5p, hsa-miR-206, hsa-miR-27b-3p, hsa-miR-4683, hsa-miR-2277-5p, hsa-miR-363-3p, hsa-miR-301a-5p, hsa-miR-490-3p, hsa-miR-510-5p, hsa-miR-320c, hsa-miR-300, hsa-miR-450b-5p, hsa-miR-766-3p, hsa-miR-200a-5p, hsa-miR-181d-5p, hsa-miR-3680-3p, hsa-miR-200c-3p, hsa-miR-605-5p,
hsa-miR-5692a, hsa-miR-6816-5p, hsa-miR-4278, hsa-miR-4433a-3p, hsa-miR-6732-5p, hsa-miR-296-3p, hsa-miR-18a-5p, hsa-miR-6835-3p, hsa-miR-519b-3p, hsa-miR-4713-5p, hsa-miR-770-5p, hsa-miR-6081, hsa-miR-140-5p, hsa-let-7b-3p, hsa-miR-301b-5p, hsa-miR-548x-3p, hsa-miR-130a-3p, hsa-miR-101-3p, hsa-miR-5011-5p, hsa-miR-548am-3p, hsa-miR-1185-2-3p, hsa-miR-381-3p, hsa-miR-199b-5p, hsa-miR-524-5p, hsa-miR-629-3p,
hsa-miR-6833-3p, hsa-miR-378a-3p, hsa-miR-3177-3p, hsa-miR-3191-5p, hsa-miR-6083, hsa-miR-223-3p, hsa-miR-4509, hsa-miR-4798-5p, hsa-miR-4504, hsa-miR-20a-5p, hsa-miR-429, hsa-miR-31-5p, hsa-miR-153-5p, hsa-miR-3117-3p, hsa-miR-1825, hsa-miR-145-5p, hsa-miR-654-5p, hsa-miR-2110, hsa-miR-515-5p, hsa-miR-8085, hsa-miR-6809-3p, hsa-miR-548ae-3p, hsa-miR-92a-2-5p, hsa-miR-758-5p, hsa-miR-198,
hsa-miR-3912-5p, hsa-miR-8076, hsa-miR-6777-5p, hsa-miR-155-5p, hsa-miR-6878-5p, hsa-let-7c-5p, hsa-miR-223-5p, hsa-miR-6845-3p, hsa-miR-555, hsa-miR-6786-3p, hsa-miR-17-5p, hsa-miR-335-3p, hsa-miR-1179, hsa-miR-1257, hsa-miR-138-5p, hsa-miR-3685, hsa-miR-196b-5p, hsa-miR-4755-5p, hsa-miR-30b-5p, hsa-miR-185-5p, hsa-miR-4653-5p, hsa-miR-6832-3p, hsa-miR-141-3p, hsa-miR-3921, hsa-miR-574-5p,
hsa-miR-10a-3p, hsa-miR-19b-3p, hsa-miR-519e-5p, hsa-miR-4666b, hsa-miR-4802-5p, hsa-miR-4712-5p, hsa-miR-675-3p, hsa-miR-1246, hsa-miR-6512-5p, hsa-miR-2681-5p, hsa-miR-4452, hsa-miR-203a-3p, hsa-miR-483-5p
